Organism: Homo sapiens
Source: miEAA, NPInter mature

microRNAs (85):
- hsa-miR-101-3p
- hsa-miR-1183
- hsa-miR-1184
- hsa-miR-1206
- hsa-miR-1231
- hsa-miR-1244
- hsa-miR-127-3p
- hsa-miR-1272
- hsa-miR-129-2-3p
- hsa-miR-132-3p
- hsa-miR-146a-3p
- hsa-miR-148a-3p
- hsa-miR-148b-3p
- hsa-miR-152-3p
- hsa-miR-15a-3p
- hsa-miR-202-3p
- hsa-miR-2053
- hsa-miR-21-3p
- hsa-miR-212-3p
- hsa-miR-218-1-3p
- hsa-miR-2276-3p
- hsa-miR-25-3p
- hsa-miR-297
- hsa-miR-29a-3p
- hsa-miR-29b-2-5p
- hsa-miR-29c-3p
- hsa-miR-301a-3p
- hsa-miR-301b-3p
- hsa-miR-3065-3p
- hsa-miR-3117-3p
- hsa-miR-3130-3p
- hsa-miR-3137
- hsa-miR-3149
- hsa-miR-3156-5p
- hsa-miR-3167
- hsa-miR-32-3p
- hsa-miR-329-3p
- hsa-miR-330-3p
- hsa-miR-335-3p
- hsa-miR-361-3p
- hsa-miR-363-3p
- hsa-miR-367-3p
- hsa-miR-369-3p
- hsa-miR-374a-3p
- hsa-miR-409-3p
- hsa-miR-4261
- hsa-miR-4269
- hsa-miR-4325
- hsa-miR-448
- hsa-miR-454-3p
- hsa-miR-455-3p
- hsa-miR-488-3p
- hsa-miR-496
- hsa-miR-512-3p
- hsa-miR-513a-3p
- hsa-miR-518a-3p
- hsa-miR-527
- hsa-miR-541-3p
- hsa-miR-542-3p
- hsa-miR-548a-3p
- hsa-miR-548c-3p
- hsa-miR-548e-3p
- hsa-miR-548f-3p
- hsa-miR-548g-3p
- hsa-miR-548u
- hsa-miR-570-3p
- hsa-miR-574-3p
- hsa-miR-579-3p
- hsa-miR-582-3p
- hsa-miR-583
- hsa-miR-584-5p
- hsa-miR-590-3p
- hsa-miR-617
- hsa-miR-646
- hsa-miR-651-5p
- hsa-miR-653-5p
- hsa-miR-655-3p
- hsa-miR-659-3p
- hsa-miR-662
- hsa-miR-6835-3p
- hsa-miR-875-3p
- hsa-miR-876-3p
- hsa-miR-9-3p
- hsa-miR-92a-1-5p
- hsa-miR-92b-3p

microRNA set: PIK3R1
